# HSFA6A binding targets

Organism: Arabidopsis thaliana
Source: Plant Cistrome DAP-seq (O'Malley et al. 2016)
Assay: DAP-seq on native, methylated leaf genomic DNA
Peaks: 732
Target rule: peak summit from 1,000 bp upstream to 200 bp downstream of the gene start

Genes with a peak near their start (224):
ABCB20, ABCB21, ACT7, AGO2, ALMT9, AT-HSFA7B, AT-HSFB2B, AT1G02420, AT1G04645, AT1G10330, AT1G11100, AT1G11110, AT1G13850, AT1G14200, AT1G14205, AT1G19715, AT1G22110, AT1G23160, AT1G26900, AT1G31130, AT1G32730, AT1G35660, AT1G45332, AT1G45403, AT1G48570,
AT1G59725, AT1G65230, AT1G66080, AT1G66090, AT1G67470, AT1G67690, AT1G69250, AT1G70949, AT1G74240, AT2G01023, AT2G02750, AT2G06000, AT2G07687, AT2G08986, AT2G14390, AT2G14880, AT2G17020, AT2G17030, AT2G17036, AT2G18670, AT2G18970, AT2G20142, AT2G20560, AT2G21120, AT2G21550,
AT2G23834, AT2G24680, AT2G25330, AT2G26970, AT2G27200, AT2G27580, AT2G29820, AT2G30615, AT2G31985, AT2G32140, AT2G34370, AT2G38600, AT2G39855, AT2G41233, AT2G41475, AT3G02500, AT3G03610, AT3G04220, AT3G05327, AT3G05835, AT3G06545, AT3G07090, AT3G09440, AT3G11770, AT3G13525,
AT3G14200, AT3G15909, AT3G17130, AT3G17350, AT3G18900, AT3G26115, AT3G26510, AT3G44190, AT3G47070, AT3G48400, AT3G48900, AT3G49720, AT3G50560, AT3G50620, AT3G53830, AT3G58820, AT3G60180, AT3G63340, AT4G08910, AT4G12240, AT4G14272, AT4G18450, AT4G19070, AT4G28480, AT4G29980,
AT4G32580, AT4G32590, AT4G34290, AT4G34660, AT4G34670, AT5G10320, AT5G11140, AT5G14011, AT5G18970, AT5G23480, AT5G39800, AT5G41950, AT5G43660, AT5G46600, AT5G49555, AT5G50460, AT5G51370, AT5G52010, AT5G52540, AT5G52901, AT5G53100, AT5G54560, AT5G55770, AT5G55970, AT5G57210,
AT5G58530, AT5G60963, AT5G60964, AtCDC48B, BHLH92, BI1, CDC48, CDC48B, COPT6, cpHsc70-2, CPN10, Cpn60beta2, Cpn60beta3, CYCB2;2, CYP72A8, CYP735A1, D2HGDH, DDB1A, DIP2, ECT2, EMB2753, ENODL11, EPF2, FBA8, FER2,
FIB, ftsh4, GAUT12, GLR1.1, GR1, GSTF6, GSTF7, HD2C, HSC70-1, HSFA2, HSFA7A, HSP60, Hsp70-15, Hsp70-2, HSP70T-2, HSP81-3, HSP90.1, IMS2, J2, J3, LATE, LIL3:2, LOS2, MAC5A, MAC5B,
MCM8, MEE50, MIR850, MIR863, MTHSC70-2, MYB65, NAC2, ORS1, PAP19, PBG1, PCNA1, PCNA2, PDE345, PI4K GAMMA 7, PNM1, PNP-A, PRF3, PRORP1, PSK6, RABB1a, RER1B, RHL41, ROF1, RP2, RPL10B,
RPN1B, RPS2, RTFL15, RTFL2, SCL33, SGT1A, SIC, SK18, SK19, SLAH2, SOL1, SS2, SYN1, TAF7, TOPP1, TPR5, UBC2, UBP25, UCNL, UNE1, VDAC4, VIM1, WRKY9, YAO

Family: HSF
Product: heat shock transcription factor A6A
GEO sample: GSM1925351
